# negative regulation of BMP signaling pathway (GO:0030514)

Organism: Danio rerio
Source: FishEnrichr library GO Biological Process 2018
Set type: genes annotated to a Gene Ontology biological process

Genes (31):
ccn6, nog1, igfbp3, skor1a, skila, ldb2a, nog2, slc33a1, skor2, skib, sparta, spartb, smurf2, szl, nog3, smad6a, skilb, scube2, smurf1, rargb, lemd3, chrd, atl1, zmynd11, nup62l,
nog5, dand5, bambia, skia, skor1b, pnpla6
